Organism: Homo sapiens
Source: Harmonizome dataset HMDB Metabolites of Enzymes
Set type: metabolite
Association: protein-metabolite associations by manual literature curation
Measurement: association by literature curation

Genes (42):
- PLA2G1B (phospholipase A2 group IB)
- PLD3 (phospholipase D family member 3)
- ABHD4 (abhydrolase domain containing 4, N-acyl phospholipase B)
- SELENOI (selenoprotein I)
- PEBP4 (phosphatidylethanolamine binding protein 4)
- PLTP (phospholipid transfer protein)
- PLA2G2F (phospholipase A2 group IIF)
- PLSCR3 (phospholipid scramblase 3)
- ATP9A (ATPase phospholipid transporting 9A)
- PISD (phosphatidylserine decarboxylase)
- PLA2G6 (phospholipase A2 group VI)
- CEPT1 (choline/ethanolamine phosphotransferase 1)
- PLA2G3 (phospholipase A2 group III)
- PEBP1 (phosphatidylethanolamine binding protein 1)
- PLA2G2E (phospholipase A2 group IIE)
- ATP8A1 (ATPase phospholipid transporting 8A1)
- PLD1 (phospholipase D1)
- ATP8B2 (ATPase phospholipid transporting 8B2)
- PLA2G4A (phospholipase A2 group IVA)
- ATP8B1 (ATPase phospholipid transporting 8B1)
- ATP8B3 (ATPase phospholipid transporting 8B3)
- ATP10D (ATPase phospholipid transporting 10D (putative))
- PLD2 (phospholipase D2)
- PLSCR4 (phospholipid scramblase 4)
- PLSCR2 (phospholipid scramblase 2)
- PLA2G12B (phospholipase A2 group XIIB)
- ATP11A (ATPase phospholipid transporting 11A)
- PLA2G4B (phospholipase A2 group IVB)
- ATP11C (ATPase phospholipid transporting 11C (ATP11C blood group))
- PLSCR1 (phospholipid scramblase 1)
- PLA2G2D (phospholipase A2 group IID)
- PLA2G5 (phospholipase A2 group V)
- NAPEPLD (N-acyl phosphatidylethanolamine phospholipase D)
- ATP10B (ATPase phospholipid transporting 10B (putative))
- ATP11B (ATPase phospholipid transporting 11B (putative))
- PLA2G10 (phospholipase A2 group X)
- PLSCR5 (phospholipid scramblase family member 5)
- PLD4 (phospholipase D family member 4)
- ATP10A (ATPase phospholipid transporting 10A (putative))
- ATP8B4 (ATPase phospholipid transporting 8B4 (putative))
- ATP8A2 (ATPase phospholipid transporting 8A2)
- PEMT (phosphatidylethanolamine N-methyltransferase)

Set: PE(22:0/18:0)
Link: http://www.hmdb.ca/metabolites/HMDB09486
